Scheuermann-like vertebral changes
Homo sapiens, Human Phenotype Ontology gene annotations

Identifier: HP:0008478
Parent terms: is a Morbus Scheuermann

Genes with this phenotype in their diseases (1):
- PHF6 (PHD finger protein 6): Borjeson-Forssman-Lehmann syndrome (OMIM:301900)
